Disease: North Carolina macular dystrophy
Species: Homo sapiens
Database: Rat Genome Database disease ontology annotations
Description: A retinal macular dystrophy characterized by limited drusen, larger confluent drusen, or severe colobomatous-like chorioretinal atrophy in the central macular region present at birth that are nonprogressive that has material basis in heterozygous mutation in a DNase I hypersensitivity site on chromosome 6q16 upstream of the PRDM13 gene.
Identifier: DOID:0070439
Synonyms: CAPED; central areolar pigment epithelial dystrophy; central retinal pigment epithelial dystrophy; MCDR1; NCMD; progressive foveal dystrophy
Parent terms: is a retinal macular dystrophy
Evidence codes: IAGP association of genotype and phenotype

Genes annotated directly (1):
- PRDM13 (PR/SET domain 13): IAGP from ClinVar; IAGP from ClinVar PMID:25741868; IAGP from ClinVar PMID:26507665
